autosomal recessive congenital ichthyosis 8
Homo sapiens, Rat Genome Database disease ontology annotations

An autosomal recessive congenital ichthyosis characterized by diffuse lamellar ichthyosis, slight facial erythema, hyperkeratosis, orthokeratosis, hypergranulosis, and acanthosis that has material basis in homozygous mutation in the LIPN gene on chromosome 10q23.

Identifier: DOID:0060717
Synonyms: ARCI8; lamellar ichthyosis 4; late-onset lamellar ichthyosis; LI4; LIPN-RELATED CONDITION
Parent terms: is a autosomal recessive congenital ichthyosis
Evidence codes: IAGP association of genotype and phenotype

Genes annotated directly (1):
- LIPN (lipase family member N): IAGP from OMIM; IAGP from ClinVar PMID:25741868; IAGP from ClinVar PMID:28492532
